GO term: protein kinase C binding
Species: Aspergillus nidulans FGSC A4
Database: Gene Ontology annotations
Description: Binding to protein kinase C.
Identifier: GO:0005080
Synonyms: PKC alpha binding; PKC binding; PKC delta binding; PKC eta binding
Parent terms: is a protein kinase binding
Aspect: molecular function
Evidence codes: IBA biological aspect of ancestor

Genes annotated directly (1):
- cpcB (guanine nucleotide-binding protein subunit beta): enables, IBA
